# HOXD3 (homeobox D3)

Organism: Homo sapiens
Source: ChEA3 tissue library, circulatory
Content: genes co-expressed with the factor in samples of this tissue

Co-expressed genes (300):
DEAF1, BCR, HOXA6, ZNF496, CARD10, BCAR1, TLE2, NRG3, KANK3, SIPA1, ZNF74, ETNK2, ZNF521, FAM43A, C20orf204, EPHB4, SHROOM2, TAMALIN, PRKCH, THEM6, MVB12B, EGFL7, ZNF792, ZNF282, LYL1,
RGL2, AC009336.19, HOXD8, RASIP1, PRKAR1B, TLE1, PRRG2, ZNF205, TDRD10, ZSCAN16, SLC45A3, PATZ1, NOA1, ZMYND8, HOXA11, NXN, HOXD4, TBC1D22A, TRIM47, WSCD1, ANO2, DGKZ, HOXB7, NINL, MDFI,
HIP1R, MMRN2, ZNF581, FGD5, ARRB1, PLD2, ACVRL1, SLC12A9, CLDN3, TNFRSF11A, MAP3K11, CBX2, GRAPL, NOTCH1, GFOD2, TRAF7, MPST, CCNJL, NUDT14, TSPAN15, ZSCAN2, CCDC88C, CLEC14A, RPH3AL, SHC2,
SCARF1, TAOK2, GBGT1, CYTH2, ARVCF, ZNF346, MAP4K2, INPP5K, THSD1, MAP3K3, ZFYVE19, SH3TC1, MTA1, DIPK1B, GALE, CDH5, PURG, KIF26A, RAB3D, FNDC11, NNAT, NARF, PARVB, FRAT2, FRAT1,
GRAP, SPNS2, TXNRD2, ZBTB39, ZNF48, VPS51, COL18A1, ESAM, CDC42EP5, PPP1R16B, ADAM15, PROCR, HOXA10, RGS3, REPIN1, HHEX, ARHGAP27, ARMC5, FBXL19, SEMA6B, DDB2, MAPK12, SDCBP2, PTPRB, RBM15B,
CNTNAP3P2, USHBP1, TOP3B, EPHB2, TIE1, ADCY4, SETDB1, INKA1, DCHS1, DAB2IP, HOXA9, FLT4, CCM2L, OPRL1, RGS19, RGS12, VARS2, PLCG1, INPP5D, MTMR12, MOV10L1, SHROOM4, DIPK2B, GIT1, FBLIM1,
GIMAP1, TMEM102, C1orf226, MTA3, JUP, MFNG, FAM174B, CEP68, PWWP2B, MVB12A, WRNIP1, HSF1, SEMA6C, LIMD2, CHST15, CASP10, ARHGEF28, TAL1, RP11-864I4.1, HTRA2, AGAP3, TIPE1, RHPN1, ICAM2, CERK,
RPUSD4, TPGS1, RNF40, GDPD5, CORO7, ZC4H2, SSBP4, SH2D3C, TSC2, BRF1, BCL6B, PACS2, EDC4, NECAP2, FAAP100, ATXN7L3, LATS2, FCSK, RNF31, ZNF358, YPEL1, F11R, CAVIN2, CRIP2, N4BP3,
MOV10, PKN1, NRARP, AMBRA1, HID1, PPM1F, PIAS4, ZNF524, ABI3, ZNF512B, B3GNT8, ZNF775, CDH24, STX3, ADCK2, NOS3, NOD1, TCN2, RP11-544M22.13, ADGRG6, ERG, AP2A2, SHE, PKN3, KAT8,
NAXE, HS1BP3, NFRKB, VWF, FAM124B, ECSCR, UBTD1, TM7SF2, ZCCHC3, PRKD2, CABLES1, ARHGAP31, GID8, CLDN5, RNF166, INTS5, EFNA4, MYRIP, CRACR2B, FAM78A, ARAP3, PRPSAP1, ZNF276, ZNF768, CCDC85C,
TCEA2, CPT1A, PNPLA6, CADM4, FAM171A2, FLII, TMCC3, SELP, LRSAM1, C1QTNF5, MRAP2, MARCHF2, NRN1, NYNRIN, PRCP, DGLUCY, BLCAP, TMEM44, ANKRD13B, RAB15, FBXW4P1, BOK, APH1A, PSORS1C1, TCF3,
GSDMD, C11orf71, PEX10, E2F4, SNCAIP, VILL, EHD4, SLC25A29, STK25, MARCKSL1, RABEP2, CPSF1, SLC16A5, MMS19, ZXDA, MID2, MAML3, KDM3B, PRDM11, C17orf67, TMEM39B, RPL18, ESS2, PPP1R26, IGF2BP1
